peripheral blood
Homo sapiens, TISSUES (Jensen lab), knowledge channel; confidence from 1 to 5

Blood circulating throughout the body.

Identifier: BTO:0000553
Parent terms: part of blood
Child terms with annotated genes: peripheral blood mononuclear cell (26); dendritic cell (88)
Aspect: BrendaTissueOBO

Genes annotated directly: confidence 4, UniProtKB-RC (203):
AASDHPPT, ACAD9, ACADVL, ACKR1, ACTR3B, ADAM19, ANPEP, AP1S2, AP3M1, APAF1, APC, ARRB1, B2M, BCL2L11, BTLA, C1RL, CAMK2N2, CBX2, CCKBR, CCL18, CCL22, CCNA1, CD200R1L, CD44, CD82,
CD8B, CEP85L, CES1, CFLAR, CLEC4D, CLEC7A, CMC2, COMMD3, CRLF2, CSF2, CXCL13, CXCR4, CYB561, CYBB, CYP11B1, DDB1, DEDD, DERL2, DLST, DPP4, DSTYK, DUSP22, EEF2, EIF3M, ELOC,
ENY2, ERLIN1, ESF1, FAM162A, FAS, FASTK, FBXO8, FCGR3B, FCRL1, FUNDC2, GAB3, GATA1, GEM, GINS2, GOLT1B, GPNMB, GPR18, GSTK1, HLA-B, HLA-DRB1, HMCES, HMGN2, HSP90AA1, ICMT, ICOSLG,
IDO1, IL13, IL16, IL18, IL31, IL4R, IL5RA, IRAK3, ITPR1, JAML, KGD4, KIF26B, KIR3DL1, KTN1, LAMTOR3, LARP7, LCK, LECT2, LILRB2, LMAN1, LRP8, LRRC25, LTF, MAPK14, MBTPS1,
MECOM, MED30, METTL5, MKKS, MR1, MREG, MRPS15, MS4A4A, MS4A6A, MS4A7, MSANTD4, MTIF3, MYD88, MYNN, NEK9, NFATC1, NFKBIZ, NR1D2, NR4A3, NRBF2, NRTN, NSD3, NSL1, NTRK1, NUP98,
NUSAP1, NXT2, OLFML3, OSTC, PAM16, PDCL3, PDPK1, PHB2, PHF23, PLA2G7, PLAC8, PMP22, POU2AF1, PPM1M, PRPF19, PRRC1, PSD4, PSG9, PTGS2, RAB3GAP2, RAP1GDS1, RASA3, RASGRP1, RB1CC1, RCAN3,
RNF103, RSL24D1, RUNX1, RUNX1T1, S1PR4, SDHAF3, SDHC, SEMA7A, SEPTIN10, SF3B2, SIGLEC10, SIGLEC7, SIGLEC9, SIPA1, SLC2A2, SLC7A5, SLIRP, SMARCD1, SMIM8, SPINK8, SPRR3, STAMBP, STAMBPL1, STK16, TADA2A,
TAGLN, TAOK3, TBX6, TBXAS1, TIRAP, TMEM107, TMEM60, TMUB1, TNFRSF10D, TNFRSF11A, TNFRSF17, TNFSF11, TNFSF13B, TNIP1, TOP1, TOR1AIP1, TSC1, TSPAN7, UBE2D2, UBTD2, VAMP2, VDR, VNN2, VPS29, VTCN1,
XCL1, ZDHHC4, ZNF75A
